osteopetrosis
Homo sapiens, GenCC gene-disease validity submissions

Identifier: MONDO:0017198

Genes (2):
- CCDC120 (coiled-coil domain containing 120): limited (x-linked, Ambry Genetics)
- RASGRP2 (RAS guanyl releasing protein 2): strong (autosomal recessive, Genomics England PanelApp)
